# Angioedema

Organism: Homo sapiens
Source: Harmonizome dataset DISEASES Curated Gene-Disease Association Evidence Scores 2025
Set type: disease
Association: gene-disease associations by integrating evidence from manual literature curation
Measurement: association by literature curation

condition similar to urticarai but with swelling occuring in a lower layer of the dermis as well as in the subcutis (Experimental Factor Ontology, EFO_0005532)

Genes (7):
F12, HS3ST6, KNG1, ANGPT1, MYOF, SERPING1, PLG
